# ACys amyloidosis

Organism: Homo sapiens
Source: Orphanet rare diseases and associated genes

A form of hereditary cerebral hemorrhage with amyloidosis characterized by an age of onset of 20-30 years, major systemic amyloidosis and recurrent lobar intracerebral hemorrhages. Unlike other forms of hereditary cerebral hemorrhage with amyloidosis, this subtype is due to a mutation in the CST3 gene (20p11.2), encoding the precursor protein cystatin C.

Associated genes (1):
- CST3 (cystatin C): disease-causing germline mutation(s), PMID:2541223

Identifier: ORPHA:100008
Parent terms: is a Hereditary cerebral amyloid angiopathy
